Organism: Sus scrofa
Source: Gene Ontology annotations
Aspect: biological process
Evidence codes: IEA electronic annotation

Genes annotated directly (1):
- DARS2 (aspartyl-tRNA synthetase 2, mitochondrial): involved in, IEA

GO term: mitochondrial asparaginyl-tRNA aminoacylation
The process of coupling asparagine to asparaginyl-tRNA in a mitochondrion, catalyzed by asparaginyl-tRNA synthetase. In tRNA aminoacylation, the amino acid is first activated by linkage to AMP and then transferred to either the 2'- or the 3'-hydroxyl group of the 3'-adenosine residue of the tRNA.
Identifier: GO:0070145
Parent terms: is a asparaginyl-tRNA aminoacylation; is a tRNA aminoacylation for mitochondrial protein translation
